Organism: Homo sapiens
Source: Enrichr library Rare Diseases AutoRIF Gene Lists
Set type: genes associated with a disease
Resource: https://amp.pharm.mssm.edu/geneshot/

Genes (180):
A2M, ABCB1, ABCG2, ACVR1, AFP, AKT1, ARC, ASPM, ATOH1, ATRX, BAD, BAMBI, BAX, BCOR, BIRC5, BLK, BMI1, BMP2, BORA, BRCA2, BSG, BTG2, C6, CADM1, CASP8,
CCND1, CCND2, CD276, CD34, CD79A, CDK4, CDK6, CDKN1A, CDKN2A, CDKN2B, CEACAM5, CHIA, CPE, CTNNB1, CUL1, CXCL12, CXCL2, CXCR4, CYP1A1, DLL3, DLL4, DONSON, EDNRB, EFNA1, EFNA3,
EFNA4, EFNB1, EFS, EGF, EGFR, EPHA2, EPHA8, EPHB2, EPHB4, ERBB2, ERBB4, ERCC2, EYS, EZH2, F3, FAS, FBXW7, FCER1G, FGFR1, FOXG1, GAA, GFAP, GLI1, GNAS, GRIA2,
GRK5, GSTM1, GSTT1, H3-3A, H3C2, HES1, HES5, HEY2, HIC1, HIF1A, HLA-A, HLA-DPA1, HLA-DPB1, HLA-DQB1, HOXA10, HOXB4, HOXC6, HPR, HUWE1, IDH1, IGF2, IL13, INA, INS, INSM1,
ITCH, KBTBD4, KCTD11, KLF4, LDB2, LIF, LIN28B, MGMT, MKI67, MOS, MSC, MTHFR, MTOR, MYC, MYCN, NANOG, NES, NF1, NF2, NGF, NGFR, NHLH1, NOTCH1, NOTCH2, NRG1,
NUCLEOLIN, OLIG2, OSCAR, OTX2, PARP1, PAX6, PDGFRA, PDGFRB, PDLIM1, PIK3CA, POLE, POMC, POR, PPM1D, PRC1, PRDM2, PRDM6, PROM1, PTCH1, PTEN, PTS, RASSF1, RELA, REN, S100A10,
S100A2, S100A4, S100A6, SERPINE2, SERPINI1, SHH, SKP1, SKP2, SMAD3, SMO, SMS, SOCS3, SOX10, SOX2, SOX9, SRC, STAT1, STAT3, TERT, TIMP1, TIMP2, TIMP3, TNF, TP53, TP73,
TRAF7, WNT1, WNT3A, YAP1, ZIC1

Gene set: Brain stem glioma childhood
